Phenotype: cleft primary palate
Species: Mus musculus
Database: Mouse Genome Informatics, Mammalian Phenotype annotations of single-gene genotypes
Description: congenital fissure of the tissues normally uniting to form the primary palate; the primary palate will form the premaxillary portion of the maxilla (anterior one-third of the final palate)
Identifier: MP:0009893
Synonyms: cleft primitive palate
Parent terms: is a cleft palate; is a abnormal primary palate morphology

Genes whose perturbation gives this phenotype (2):
- Esrp1 (epithelial splicing regulatory protein 1): Esrp1<tm1.2Rpc>/Esrp1<tm1.2Rpc> PMID:26371508
- Dlx5 (distal-less homeobox 5): Dlx5<tm1Jlr>/Dlx5<tm1Jlr> PMID:10433912
